Gene set: gna11
Organism: Homo sapiens
Source: Harmonizome dataset GeneRIF Biological Term Annotations
Set type: biological term
Association: gene-biological term associations from literature-supported statements describing functions of genes
Measurement: association by literature curation
guanine nucleotide binding protein (G protein), alpha 11 (Gq class). The protein encoded by this gene belongs to the family of guanine nucleotide-binding proteins (G proteins), which function as modulators or transducers in various transmembrane signaling systems. G proteins are composed of 3 units: alpha, beta and gamma. This gene encodes one of the alpha subunits (subunit alpha-11). Mutations in this gene have been associated with hypocalciuric hypercalcemia type II (HHC2) and hypocalcemia dominant 2 (HYPOC2). Patients with HHC2 and HYPOC2 exhibit decreased or increased sensitivity, respectively, to changes in extracellular calcium concentrations. [provided by RefSeq, Dec 2013] (NCBI Entrez Gene Database, 2767)

Genes (5):
EGR1 HRAS GNAQ NRAS GNA11
